regulation of branching involved in ureteric bud morphogenesis
Canis lupus familiaris, Gene Ontology annotations

Any process that modulates the rate, frequency or extent of branching involved in ureteric bud morphogenesis, the process in which the branching structure of the ureteric bud is generated and organized. The ureteric bud is an epithelial tube that grows out from the metanephric duct. The bud elongates and branches to give rise to the ureter and kidney collecting tubules.

Identifier: GO:0090189
Parent terms: is a regulation of morphogenesis of a branching structure; is a regulation of kidney development; is a regulation of morphogenesis of an epithelium; is a regulation of animal organ morphogenesis
Regulates: regulates branching involved in ureteric bud morphogenesis
Child terms with annotated genes: positive regulation of branching involved in ureteric bud morphogenesis (11); negative regulation of branching involved in ureteric bud morphogenesis (1)
Aspect: biological process
Evidence codes: IEA electronic annotation

Genes annotated directly (2):
- BMP4 (bone morphogenetic protein 4): involved in, IEA
- SIX2 (SIX homeobox 2): involved in, IEA

Further genes annotated to more specific terms (11):
AGT, GDNF, GREM1, HOXB7, LGR4, LHX1, NOG, SIX4, SMO, SOX8, SOX9
